Organism: Homo sapiens
Source: KEA3, PhosphoSitePlus 2021 library
Content: substrates from PhosphoSitePlus

Substrates (2):
NGFR, SRSF2

Kinase: PRKACB (protein kinase cAMP-activated catalytic subunit beta)
